Curated gene-disease associations, DisGeNET
Organism: Homo sapiens

Linitis Plastica: PSCA
Lip pit: IRF6
Lipase deficiency combined: LMF1
Lipid Metabolism Disorders: APOA1, HADHB
Lipoblastoma: PLAG1
Lipoblastomatosis: PLAG1
Lipodystrophy, Congenital Generalized, Type 3: CAV1
Lipodystrophy, Congenital Generalized, Type 4: CAVIN1
Lipoid Proteinosis of Urbach and Wiethe: ECM1
Lipoid congenital adrenal hyperplasia: STAR, CYP11A1
Lipoid nephrosis: NPHS1
Lipoma: PTEN, BAP1, FLCN
Lipomatosis: PTEN
Lipomatosis, Multiple: PTEN, BAP1
Lipomatosis, Multiple Symmetrical: MFN2
Lipomucopolysaccharidosis: NEU1, MCOLN1
Liposarcoma, Myxoid: DDIT3, FUS
Lissencephaly 3: TUBA1A
Lissencephaly, X-Linked, 1: DCX, MNT
Lissencephaly, X-Linked, 2: ARX
Listeriosis: TNF, CYLD
Lithiasis: ESR2
Little's Disease: POMC
Localized Primitive Neuroectodermal Tumor: SUFU
Localized scleroderma: TNF, CSF3, LMNA
Locked-In Syndrome: PMP22, TBCD
Lockjaw: BCHE
Loeffler's Endocarditis: PDGFRA, FIP1L1
Long QT Syndrome 1: KCNQ1
Long QT syndrome type 3: SCN5A
Long Qt Syndrome 10: SCN4B
Long Qt Syndrome 11: AKAP9
Long Qt Syndrome 12: SNTA1
Long Qt Syndrome 2: KCNH2, ALG10, ALG10B
Long Qt Syndrome 6: KCNE2
Long chain 3-hydroxyacyl-CoA dehydrogenase deficiency: HADHA, HADHB
Long chain acyl-CoA dehydrogenase deficiency: ACADL
Long palpebral fissure: ACTG1
Long philtrum: ACTG1
Longitudinal deficiency of radius: SHH, LMBR1
